Organism: Homo sapiens
Source: Harmonizome dataset MotifMap Predicted Transcription Factor Targets
Set type: transcription factor
Association: target gene-transcription factor associations predicted using known transcription factor binding site motifs
Measurement: association by computational motif search

Genes (46):
ZNF462, HRH2, TANC1, MAN2B1, MIR4734, TRIM3, WBP1L, MIR218-2, SRGAP2, SOX2-OT, MIR4679-1, RPS6KA1, MICOS10, CX3CL1, RUFY3, HOXC13, NEK10, TLCD5, ERBIN, LOC100996669, ORC6, SKOR2, KTN1-AS1, CDH20, CCDC136,
MICOS10-NBL1, TNRC6A, BCL11A, WNK1, HLTF-AS1, EVX2, NDP, DAPK2, NKAIN3, SRPRA, TRPT1, NRAP, TNNI3K, MIR4667, SLC38A1, MAP2K7, FAT3, TUBGCP6, KCNMB2, MLLT3, HOXA13

Set: GCNF
nuclear receptor subfamily 6, group A, member 1. This gene encodes an orphan nuclear receptor which is a member of the nuclear hormone receptor family. Its expression pattern suggests that it may be involved in neurogenesis and germ cell development. The protein can homodimerize and bind DNA, but in vivo targets have not been identified. Alternate splicing results in multiple transcript variants.[provided by RefSeq, Jun 2013] (NCBI Entrez Gene Database, 2649)
